Organism: Homo sapiens
Source: Harmonizome dataset WikiPathways Pathways 2024
Set type: pathway
Association: protein-pathway associations from curated pathways
Measurement: association by literature curation

Genes (31):
DNAJC7, EHHADH, RXRA, NR1I3, CYP3A5, GSTA2, CYP3A4, UGT1A1, SP1, PPARGC1A, HSP90AA1, UGT1A9, CYP2C19, NCOA2, ABCC2, SMC1A, UGT1A6, UGT1A4, PTPA, CYP4A11, SULT1A1, ABCC3, CYP2A6, ABCB1, CYP2B6,
FOXO1, NCOA6, NCOA1, SULT2A1, ALAS1, CYP2C9

Set: Constitutive androstane receptor pathway
Link: https://www.wikipathways.org/pathways/WP2875.html
